# Human papillomavirus type 90 putative regulatory protein E2 (gene: E2)

Organism: Homo sapiens
Source: Enrichr library Virus-Host PPI P-HIPSTer 2020
Set type: human proteins that interact, or are predicted to interact, with a virus or viral protein
Resource: http://phipster.org/

Genes (138):
APP, ARAP1, ARHGEF4, ASAP1, ATM, B2M, BAG3, BRCA1, BRDT, CD8A, CDC42BPG, CDK2, CELF1, CELF5, CELF6, CIRBP, CSNK2A1, CTNNB1, DAB2, DOK1, DOK2, DOK4, EEF1B2, EEF1D, EEF2,
EGFR, EIF3G, EIF4B, ELAVL1, EPB41L3, ESR1, EVL, EWSR1, EZR, FARP2, FN1, FRMD3, FRMD4B, FRMD6, FRMD7, FRS2, FUBP1, GAB3, GRB2, GRK2, GRK3, GRSF1, GSK3B, HNRNPA0, HNRNPA1,
HNRNPA2B1, HNRNPA3, HNRNPH1, HNRNPH2, HNRNPH3, HNRNPR, HSP90AA1, IRS1, IRS2, IRS4, ITGA4, LILRB1, LRRK2, MSN, NF2, NOL8, NPM1, NTRK1, PABPC1, PABPC4L, PABPC5, PCBP1, PFAS, PLEK, PLEKHH1,
PLEKHH2, PLEKHH3, PTBP2, PTK2, PTPN14, PTPN4, RAD23B, RANBP2, RBM10, RBM14, RBM18, RBM20, RBM25, RBM27, RBM38, RBM39, RBM42, RBM45, RBM8A, RBMY1A1, RBMY1B, RBMY1D, RBMY1E, RBPMS2, RDM1,
RPS20, RTKN2, SAFB, SART3, SCAF8, SF3B1, SF3B6, SFPQ, SHC1, SIRT1, SKAP1, SNX17, SQSTM1, SRC, SREK1, SRSF1, SRSF10, SRSF2, SRSF3, STAT1, STAT3, SUMO2, SUPT5H, SYNCRIP, SYVN1,
TARS1, TEC, TRIM28, TRNAU1AP, TTN, U2AF2, UBD, UPF3B, USP5, VARS1, VAV1, VCAM1, WASL
